Organism: Homo sapiens
Source: Gene Ontology annotations
Aspect: biological process
Evidence codes: IEA electronic annotation; ISS sequence or structural similarity

Genes annotated directly (1):
- TTBK2 (tau tubulin kinase 2): involved in, IEA; ISS (part of cerebellar granular layer development; part of cerebellum development) PMID:26323690

GO term: cerebellar granule cell precursor tangential migration
The early migration of granule cell precursors in which cells move orthogonal to the direction of radial migration and ultimately cover the superficial zone of the cerebellar primordium.
Identifier: GO:0021935
Parent terms: is a hindbrain tangential cell migration
